Organism: Gallus gallus
Source: Gene Ontology annotations
Aspect: biological process
Evidence codes: IBA biological aspect of ancestor; IEA electronic annotation; ISS sequence or structural similarity

Genes annotated directly (3):
- PLD6 (phospholipase D family member 6): involved in, IBA; IEA
- STRA8 (stimulated by retinoic acid 8): involved in, IEA; IBA
- RAD51 (RAD51 recombinase): involved in, ISS

Genes annotated directly: involved in, IEA (10):
- HORMAD1 (HORMA domain containing 1)
- BOLL (boule homolog, RNA binding protein)
- TRIP13 (thyroid hormone receptor interactor 13)
- MEIOC (meiosis specific with coiled-coil domain)
- LOC769510 (uncharacterized LOC769510)
- FKBP6 (FK506 binding protein 6)
- SMC3 (structural maintenance of chromosomes 3)
- TEX11 (testis expressed 11)
- AURKB (aurora kinase B)
- HORMAD2 (HORMA domain containing 2)

Genes annotated directly: involved in, IBA (9):
- CDCA2
- MKI67 (marker of proliferation Ki-67)
- RPA1 (replication protein A1)
- SYCP3 (synaptonemal complex protein 3)
- TUBGCP2 (tubulin gamma complex associated protein 2)
- TUBGCP3 (tubulin gamma complex associated protein 3)
- TUBGCP4 (tubulin gamma complex associated protein 4)
- TUBGCP5 (tubulin gamma complex associated protein 5)
- TUBGCP6 (tubulin gamma complex associated protein 6)

Further genes annotated to more specific terms (94):
- A0A8V0XL70
- A0A8V0XNL9
- A0A8V0Z9W4
- A0A8V0ZMC9
- A0A8V1A9M9
- ASPM (abnormal spindle microtubule assembly)
- ASZ1 (ankyrin repeat, SAM and basic leucine zipper domain containing 1)
- ATM (ATM serine/threonine kinase)
- BRCA2 (BRCA2, DNA repair associated)
- BRIP1 (BRCA1 interacting protein C-terminal helicase 1)
- C1orf146 (C1orf146 homolog)
- CCDC36 (coiled-coil domain containing 36)
- CENPS (centromere protein S)
- CENPX (centromere protein X)
- CHFR (checkpoint with forkhead and ring finger domains)
- CNTD1 (cyclin N-terminal domain containing 1)
- DCAF13 (DDB1 and CUL4 associated factor 13)
- DDB1 (damage specific DNA binding protein 1)
- DMC1 (DNA meiotic recombinase 1)
- EME1 (essential meiotic structure-specific endonuclease 1)
- EME2 (essential meiotic structure-specific endonuclease subunit 2)
- ERCC4 (ERCC excision repair 4, endonuclease catalytic subunit)
- ESPL1 (extra spindle pole bodies like 1, separase)
- FANCD2 (Fanconi anemia complementation group D2)
- FANCM (Fanconi anemia complementation group M)
- FBXO47 (F-box protein 47)
- FIGNL1 (fidgetin like 1)
- FIRRM (FIGNL1 interacting regulator of recombination and mitosis)
- GOLGA2 (golgin A2)
- HSF2BP (heat shock transcription factor 2 binding protein)
- HSF5 (heat shock transcription factor 5)
- HUS1 (HUS1 checkpoint clamp component)
- INCENP (inner centromere protein)
- INCENPL (inner centromere protein antigens 135/155kDa-like)
- KATNAL2 (katanin catalytic subunit A1 like 2)
- LOC424111 (uncharacterized LOC424111)
- M1AP (meiosis 1 associated protein)
- MAEL (maelstrom spermatogenic transposon silencer)
- MAJIN (membrane anchored junction protein)
- MEI1 (meiotic double-stranded break formation protein 1)
- MEI4 (meiotic double-stranded break formation protein 4)
- MEIKIN (meiotic kinetochore factor)
- MND1 (meiotic nuclear divisions 1)
- MOS (v-mos Moloney murine sarcoma viral oncogene homolog)
- MRE11 (MRE11 homolog, double strand break repair nuclease)
- NAIF1 (nuclear apoptosis inducing factor 1)
- NCAPD2 (non-SMC condensin I complex subunit D2)
- NCAPD3 (non-SMC condensin II complex subunit D3)
- NCAPH2 (non-SMC condensin II complex subunit H2)
- NDC80 (NDC80, kinetochore complex component)
- NPPC (natriuretic peptide C)
- NPR2 (natriuretic peptide receptor 2)
- NUF2 (NUF2, NDC80 kinetochore complex component)
- ORC4 (origin recognition complex subunit 4)
- PMS2 (PMS1 homolog 2, mismatch repair system component)
- PSMC3IP (PSMC3 interacting protein)
- PTEN (phosphatase and tensin homolog)
- PTTG2 (pituitary tumor-transforming 2)
- RAB24 (RAB24, member RAS oncogene family)
- RAD50 (RAD50 double strand break repair protein)
- RAD51C (RAD51 paralog C)
- RAD51D (RAD51 paralog D)
- RAD54B (RAD54 homolog B (S. cerevisiae))
- RAD54L (RAD54-like (S. cerevisiae))
- RBM46 (RNA binding motif protein 46)
- REC114 (REC114 meiotic recombination protein)
- RMI1 (RecQ mediated genome instability 1)
- RNF212 (ring finger protein 212)
- SGF29 (SAGA complex associated factor 29)
- SGO1 (shugoshin 1)
- SGO2 (shugoshin 2)
- SHOC1 (shortage in chiasmata 1)
- SKA3 (spindle and kinetochore associated complex subunit 3)
- SLX4 (SLX4 structure-specific endonuclease subunit homolog)
- SMC4 (structural maintenance of chromosomes 4)
- SNRNP200 (small nuclear ribonucleoprotein U5 subunit 200)
- SPATA22 (spermatogenesis associated 22)
- SPIRE1 (spire type actin nucleation factor 1)
- SPIRE1L (spire-type actin nucleation factor 1-like)
- SPIRE2 (spire-type actin nucleation factor 2)
- SPO11 (SPO11, initiator of meiotic double stranded breaks)
- SUN1 (Sad1 and UNC84 domain containing 1)
- SYCE2 (synaptonemal complex central element protein 2)
- SYCE3 (synaptonemal complex central element protein 3)
- SYCP1 (synaptonemal complex protein 1)
- TDRD9 (tudor domain containing 9)
- TERB1 (telomere repeat binding bouquet formation protein 1)
- TESMIN (testis expressed metallothionein like protein)
- TEX14 (testis expressed 14, intercellular bridge forming factor)
- TOP2A (topoisomerase (DNA) II alpha)
- TOP2B (topoisomerase (DNA) II beta)
- TTK (TTK protein kinase)
- WASHC5 (WASH complex subunit 5)
- WEE2 (WEE2 oocyte meiosis inhibiting kinase)

GO term: meiotic cell cycle
Progression through the phases of the meiotic cell cycle, in which canonically a cell replicates to produce four offspring with half the chromosomal content of the progenitor cell via two nuclear divisions.
Identifier: GO:0051321
Parent terms: is a cell cycle; is a reproductive process; part of sexual reproduction
Child terms with annotated genes: meiotic cell cycle process (102)
